Structure: taste bud
Species: Mus musculus
Database: Alliance of Genome Resources curated wild-type expression
Identifier: EMAPA:35850
Parent terms: part of tongue
Aspect: anatomical structure

Genes expressed here (24):
- Tph2 (tryptophan hydroxylase 2): (TS28, immunohistochemistry) PMID:16989820
- Homer3 (homer scaffolding protein 3): (TS27, RNA in situ) PMID:32070057; (TS27, immunohistochemistry) PMID:32070057
- Gap43 (growth associated protein 43): (TS27, immunohistochemistry) PMID:24378336
- Calhm1 (calcium homeostasis modulator 1): (TS28, knock-in reporter) PMID:28734079
- Kcnq1 (potassium voltage-gated channel, subfamily Q, member 1): (TS27, immunohistochemistry) PMID:27287879; (TS28, immunohistochemistry) PMID:27287879
- Bcl11b (B cell leukemia/lymphoma 11B): (TS27, immunohistochemistry) PMID:27287879; (TS28, immunohistochemistry) PMID:27287879
- Eya2 (EYA transcriptional coactivator and phosphatase 2): (TS28, knock-in reporter) PMID:37181748
- Ddc (dopa decarboxylase): (TS27, immunohistochemistry) PMID:27287879
- Ca4 (carbonic anhydrase 4): (TS27, immunohistochemistry) PMID:27287879
- Sox2 (SRY (sex determining region Y)-box 2): (TS27, knock-in reporter) PMID:17015430; (TS28, knock-in reporter) PMID:17015430; 2 more
- Uchl1 (ubiquitin carboxy-terminal hydrolase L1): (TS28, immunohistochemistry) PMID:8896700
- Gnat3 (G protein subunit alpha transducin 3): (TS28, immunohistochemistry) PMID:16989820
- Tph1 (tryptophan hydroxylase 1): (TS28, immunohistochemistry) PMID:16989820
- Pou2f3 (POU domain, class 2, transcription factor 3): (TS28, immunohistochemistry) PMID:28734079; (TS27, immunohistochemistry) PMID:27287879
- Homer2 (homer scaffolding protein 2): (TS27, RNA in situ) PMID:32070057; (TS27, immunohistochemistry) PMID:32070057
- P2rx3 (purinergic receptor P2X, ligand-gated ion channel, 3): (TS28, immunohistochemistry) PMID:24961238
- Lmo4 (LIM domain only 4): (TS28, immunohistochemistry) PMID:15805422
- Krt8 (keratin 8): (TS27, immunohistochemistry) PMID:17015430; (TS27, immunohistochemistry) PMID:24378336; 3 more
- Nhlh1 (nescient helix loop helix 1): (TS28, knock-in reporter) PMID:17004922
- Homer1 (homer scaffolding protein 1): (TS27, RNA in situ) PMID:32070057; (TS27, immunohistochemistry) PMID:32070057
- Trpm5 (transient receptor potential cation channel, subfamily M, member 5): (TS27, immunohistochemistry) PMID:27287879
- Npnt (nephronectin): (TS27, immunohistochemistry) PMID:11470831
- Mirc35hg (microRNA cluster 35, host gene): (TS28, knock-in reporter) PMID:23341629
- Eno2 (enolase 2, gamma neuronal): (TS28, immunohistochemistry) PMID:8896700
